Organism: Homo sapiens
Source: miEAA, miRPathDB GO Biological process mature

microRNAs (11):
hsa-miR-100-5p hsa-miR-1181 hsa-miR-125a-5p hsa-miR-148a-3p hsa-miR-200a-3p hsa-miR-200c-3p hsa-miR-21-5p hsa-miR-223-3p hsa-miR-29b-3p hsa-miR-33b-5p hsa-miR-9-5p

microRNA set: T-helper cell differentiation
